Organism: Drosophila melanogaster
Source: FlyBase phenotype annotations (phenotypic class, or the anatomical structure affected)

Genes whose perturbation gives this phenotype (1):
- Mhc (Myosin heavy chain): Mhc<R249D.D262R> (adult stage) PMID:36009764; Mhc<R249D> (adult stage) PMID:36009764; Mhc<R249D> (P-stage) PMID:36009764

Phenotype: skeletal muscle myofibril
